Disease: Athabaskan brainstem dysgenesis syndrome
Species: Rattus norvegicus
Database: Alliance of Genome Resources disease annotations
Description: A brain disease that is characterized by brainstem dysgenesis, has material basis in homozygous mutations in the HOXA1 gene.
Identifier: DOID:0050682
Synonyms: ABDS; Athabaskan brainstem dysgenesis; HOXA1-RELATED CONDITION; HOXA1-RELATED DISORDER; HUMAN HOXA1 SYNDROMES; Navajo brainstem syndrome
Parent terms: is a autosomal recessive disease; is a sensorineural hearing loss; is a ocular motility disease; is a Nervous System Malformations; is a brain disease
Evidence codes: IEA electronic annotation

Associated genes (1):
- Hoxa1 (homeobox A1): implicated via orthology, IEA based on HOXA1 (Hsa), Hoxa1 (Mmu)
